Compounds and their targets, Probes & Drugs
Organism: Homo sapiens
Each line gives the genes, then the name.

STS (covalent; biochemical pActivity 6.87) -> PD135624
STS (covalent; biochemical pActivity 7.11) -> PD135636
STS (covalent; biochemical pActivity 7.21) -> PD135620
STS (covalent; biochemical pActivity 7.21) -> PD135627
STS (covalent; biochemical pActivity 7.3) -> PD135617
STS (covalent; biochemical pActivity 7.35) -> PD135623
STS (covalent; biochemical pActivity 7.35) -> PD135625
STS (covalent; biochemical pActivity 7.66) -> PD135622
STS (covalent; biochemical pActivity 7.96) -> PD135613
STS (covalent; biochemical pActivity 7.96) -> PD135628
STS (covalent; biochemical pActivity 8.25) -> PD135616
STS (covalent; biochemical pActivity 8.25) -> PD135621
STS (covalent; biochemical pActivity 9.47; cellular pActivity 7.7) -> PD135626
STS (inhibitor; biochemical pActivity 7.41); CA2 (inhibitor; biochemical pActivity 6.42); CA9 (biochemical pActivity 6.69) -> STX140
STS (inhibitor; biochemical pActivity 7.8) -> Estradiol sulfamate
STUB1 (binding agent; biochemical pActivity 6.28) -> peptide 22d
STXA (cellular pActivity 5.11) -> N-(2-Acetylphenyl)-2-fluorobenzamide
SUB1 (biochemical pActivity 4.52) -> WAY-329280
SUB1 (biochemical pActivity 5.0) -> MMV007224
SUB1 (biochemical pActivity 7.42) -> compound 3j [PMID: 33975947]
SUBC (inhibitor; covalent) -> PD193582
SUBC (inhibitor; covalent) -> PD193942
SUCNR1 (agonist; biochemical pActivity 4.14) -> (S)-chlorosuccinic acid
SUCNR1 (agonist; biochemical pActivity 4.31) -> PD060744
SUCNR1 (agonist; biochemical pActivity 5.67; cellular pActivity 4.1) -> cis-Epoxysuccinic acid
SUCNR1 (antagonist; biochemical pActivity 6.74) -> PMID21571530C7e
SUCNR1 (antagonist; biochemical pActivity 7.46; cellular pActivity 7.46) -> hGPR91 antagonist 3
SUCNR1 (antagonist; biochemical pActivity 7.52; cellular pActivity 8.15) -> hGPR91 antagonist 1
SUCNR1 (antagonist; biochemical pActivity 7.62; cellular pActivity 7.25) -> NF-56-EJ40
SUCNR1 (cellular pActivity 7.06) -> SUCNR1-IN-1
SUCNR1 (cellular pActivity 7.52) -> PD129128
SUCNR1 (partial agonist; biochemical pActivity 5.65) -> compound 130 [PMID: 29157600]
SUCNR1 (partial agonist; biochemical pActivity 7.64; cellular pActivity 6.6) -> SUCNR1-IN-2
SULF2 (inhibitor) -> DISUFENTON
SULT1E1 (biochemical pActivity 5.37) -> PD011842
SULT2B1 (biochemical pActivity 4.39); CYP17A1 (biochemical pActivity 6.55); CYP21A2 (biochemical pActivity 6.61) -> GALETERONE
SUPX (biochemical pActivity 5.04); RORC (biochemical pActivity 4.6); FTL (biochemical pActivity 4.25) -> PD096015
SUPX (biochemical pActivity 5.35); NSD2 (biochemical pActivity 4.94) -> PD157779
SURA (biochemical pActivity 5.58) -> N-Peptide (trifluoroacetate salt)
SUSG (inhibitor; covalent); ORF C06021 (inhibitor; covalent) -> acarbose
